# Lymphocytes absent

Organism: Homo sapiens
Source: Enrichr library Rare Diseases AutoRIF Gene Lists
Set type: genes associated with a disease
Resource: https://amp.pharm.mssm.edu/geneshot/

Genes (106):
ABO AHR APC APCS BAX BCL2 BCL6 BCR BTK C2 C3 CA2 CASP3 CASP8 CCL2 CCL4 CCL5 CCR2 CCR3 CCR4 CCR5 CCR6 CCR7 CD14 CD19
CD1A CD1D CD2 CD22 CD24 CD27 CD28 CD34 CD38 CD4 CD40 CD44 CD5 CD58 CD59 CD68 CD69 CD7 CD79A CD79B CD80 CD83 CD86 CFP CSF3R
CTLA4 CXCL10 CXCL12 CXCR3 CXCR4 CXCR5 EPCAM FAS FASLG FOXP3 GAL GPI GZMB HLA-A HLA-B HLA-C ICAM1 ICOS IL10 IL13 IL15 IL17C IL18 IL2 IL2RG
KIT KLRK1 LCK LPL MAK MBP MIP MKI67 MOG MYC MYD88 NODAL PCNA PDC PDCD1 RAG1 RAG2 RHO SH2D1A SRC STAT1 STAT3 STAT6 SYK TAT
TG TGFB1 TLR4 TLR9 TNF ZAP70
